mRNA functions: processing: polyadenylation
Caenorhabditis elegans, WormCat

Genes (23):
C53A5.16 cfim-2 clpf-1 cpb-1 cpb-2 cpb-3 cpf-2 cpsf-1 cpsf-2 cpsf-3 cpsf-4 fipp-1 fog-1 gld-2 gld-4 ints-11 pab-1 pab-2 pabp-2 pap-1 pap-2 pap-3 pcf-11
